# BLOC-2 complex

Organism: Homo sapiens
Source: Gene Ontology annotations
Aspect: cellular component
Evidence codes: IBA biological aspect of ancestor; IPI physical interaction

A protein complex required for the biogenesis of specialized organelles of the endosomal-lysosomal system, such as melanosomes and platelet dense granules. The human complex contains the Hps3, Hps5, and Hps6 proteins; the mouse complex contains ru2 and ru.

Genes annotated directly (3):
- HPS3 (HPS3 biogenesis of lysosomal organelles complex 2 subunit 1): part of, IPI PMID:15030569; IPI with HPS6 PMID:15030569; IPI with HPS5 PMID:15030569; IBA
- HPS5 (HPS5 biogenesis of lysosomal organelles complex 2 subunit 2): part of, IPI PMID:15030569; IPI with HPS6 PMID:15030569; IPI with HPS3 PMID:15030569
- HPS6 (HPS6 biogenesis of lysosomal organelles complex 2 subunit 3): part of, IPI PMID:15030569; IPI with HPS3 PMID:15030569; IPI with HPS5 PMID:15030569; IBA

Identifier: GO:0031084
Parent terms: is a BLOC complex
